p65 (part 1 of 2)
Homo sapiens, TFLink, small- and large-scale evidence

Targets (7638):
AAAS AAGAB AAMDC AAMP AAR2 AARS1 AARS2 AARSD1 AASDHPPT AATF ABCA3 ABCA4 ABCA7 ABCB10 ABCB6 ABCB9 ABCC10 ABCC2 ABCC3 ABCC4 ABCD3 ABCD4 ABCF1 ABCF3 ABCG2
ABHD10 ABHD11 ABHD12 ABHD16A ABHD17A ABHD17B ABHD18 ABHD2 ABHD5 ABHD8 ABI2 ABI3 ABI3BP ABITRAM ABL1 ABL2 ABLIM1 ABLIM2 ABR ABRAXAS2 ABT1 ACAA1 ACACA ACAD10 ACAD11
ACAD9 ACADM ACADSB ACADVL ACAP1 ACAT1 ACBD3 ACBD4 ACBD5 ACBD7 ACD ACER2 ACHE ACIN1 ACKR1 ACKR2 ACLY ACO1 ACO2 ACOT13 ACOT7 ACOT8 ACOT9 ACOX1 ACOX3
ACP2 ACRBP ACSL3 ACSS2 ACTB ACTL6A ACTN1 ACTN3 ACTN4 ACTR1B ACTR2 ACTR3 ACTR5 ACTR8 ACVRL1 ACYP1 ADAM10 ADAM17 ADAM23 ADAM9 ADAMTS1 ADAMTS18 ADAMTS3 ADAMTS6 ADAMTS7
ADAMTS9 ADAMTSL1 ADAR ADAT1 ADAT2 ADAT3 ADCK1 ADCK5 ADCY4 ADD1 ADD3 ADGRE3 ADGRF3 ADGRF5 ADGRG1 ADGRG6 ADGRL4 ADI1 ADIPOR2 ADK ADM ADNP2 ADORA2A ADPGK ADPRM
ADRM1 ADSL ADSS1 ADSS2 ADTRP AEBP2 AFAP1 AFAP1L1 AFF1 AFF4 AFG1L AFG2B AFG3L2 AFTPH AGA AGAP3 AGBL5 AGFG2 AGGF1 AGO1 AGO3 AGPAT1 AGPAT3 AGPAT5 AGTPBP1
AHCTF1 AHCY AHCYL1 AHCYL2 AHDC1 AHI1 AHNAK AHR AHSA2P AIDA AIFM1 AIMP1 AIMP2 AIP AIRE AIRIM AJUBA AK1 AK2 AK3 AK6 AK7 AK9 AKAP1 AKAP10
AKAP11 AKAP12 AKAP13 AKAP8 AKAP8L AKAP9 AKIP1 AKIRIN1 AKNA AKNAD1 AKR1A1 AKR1D1 AKR7A2 AKT1 AKT1S1 AKT2 AKT3 AKTIP ALAD ALAS1 ALDH16A1 ALDH18A1 ALDH1A2 ALDH1B1 ALDH4A1
ALDH6A1 ALDH7A1 ALDH9A1 ALDOA ALG1 ALG10 ALG12 ALG13 ALG14 ALG6 ALG8 ALKAL2 ALKBH2 ALKBH3 ALKBH4 ALKBH5 ALKBH7 ALMS1 ALOX5AP ALOXE3 ALPK1 ALS2 ALS2CL ALYREF AMD1
AMIGO1 AMMECR1 AMN1 AMOTL1 AMOTL2 AMPD2 AMPD3 AMZ2 ANAPC1 ANAPC11 ANAPC13 ANAPC15 ANAPC16 ANAPC2 ANAPC4 ANAPC5 ANGEL1 ANGEL2 ANGPT2 ANGPTL2 ANK1 ANKAR ANKEF1 ANKFY1 ANKHD1
ANKHD1-EIF4EBP3 ANKIB1 ANKK1 ANKLE2 ANKMY1 ANKMY2 ANKRA2 ANKRD1 ANKRD11 ANKRD12 ANKRD13A ANKRD13B ANKRD13C ANKRD13C-DT ANKRD13D ANKRD16 ANKRD17 ANKRD18B ANKRD24 ANKRD26 ANKRD27 ANKRD28 ANKRD33 ANKRD33B ANKRD34A
ANKRD36B ANKRD36C ANKRD37 ANKRD46 ANKRD52 ANKRD54 ANKRD9 ANKS1B ANKS3 ANKZF1 ANLN ANO10 ANO6 ANO9 ANP32A ANP32E ANPEP ANTKMT ANTXR2 ANXA11 ANXA2 ANXA3 ANXA4 ANXA6 AOPEP
AP1AR AP1B1 AP1G1 AP1M1 AP1S1 AP1S3 AP2A1 AP2A2 AP2B1 AP2M1 AP3B1 AP3D1 AP3M1 AP3M2 AP3S1 AP3S2 AP4E1 AP4M1 AP4S1 AP5B1 AP5M1 AP5Z1 APAF1 APBA3 APBB1
APBB2 APBB3 APC APC2 APEH APEX1 APEX2 APH1A APH1B API5 APIP APLF APLP1 APMAP APOL2 APOL3 APOL4 APOLD1 APOM APOO APP APPBP2 APPL1 APPL2 APRT
APTX AQP1 AQP7 AQR ARAP1 ARAP3 ARB2A ARC AREL1 ARF1 ARF3 ARF4 ARF6 ARFGAP1 ARFGAP2 ARFGAP3 ARFGEF2 ARFIP1 ARFIP2 ARFRP1 ARG2 ARGLU1 ARHGAP1 ARHGAP17 ARHGAP18
ARHGAP19 ARHGAP20 ARHGAP23 ARHGAP24 ARHGAP25 ARHGAP26 ARHGAP28 ARHGAP29 ARHGAP31 ARHGAP32 ARHGAP4 ARHGAP45 ARHGDIA ARHGDIB ARHGEF10 ARHGEF11 ARHGEF12 ARHGEF15 ARHGEF16 ARHGEF17 ARHGEF19 ARHGEF2 ARHGEF3 ARHGEF37 ARHGEF39
ARHGEF40 ARHGEF7 ARID1A ARID1B ARID2 ARID3B ARID4B ARID5A ARID5B ARIH1 ARIH2 ARL13B ARL16 ARL2 ARL2-SNX15 ARL2BP ARL3 ARL4A ARL4D ARL5A ARL5B ARL6 ARL6IP1 ARL6IP4 ARL6IP6
ARL8B ARMC10 ARMC2 ARMC5 ARMC6 ARMC7 ARMC8 ARNT ARPC1A ARPC2 ARPC3 ARPC4 ARPC4-TTLL3 ARPC5 ARPC5L ARPP19 ARRB1 ARRB2 ARRDC2 ARRDC3 ARSA ARSG ARSK ART4 ARVCF
ASAP1 ASAP2 ASAP3 ASB1 ASB3 ASB6 ASB7 ASB8 ASCC1 ASCC2 ASCC3 ASDURF ASF1B ASH2L ASMTL ASNS ASNSD1 ASPH ASPSCR1 ASS1 ASTE1 ASTN2 ASXL1 ASXL2 ATAD2
ATAD2B ATAT1 ATE1 ATF3 ATF5 ATF6B ATF7 ATF7-NPFF ATG10 ATG12 ATG13 ATG16L1 ATG16L2 ATG2A ATG3 ATG4B ATG5 ATG7 ATG9A ATIC ATL1 ATL2 ATL3 ATM ATN1
ATOSB ATP10D ATP11A ATP11B ATP13A1 ATP13A2 ATP13A3 ATP13A4 ATP1A1 ATP1B3 ATP23 ATP2B1 ATP2B4 ATP5F1B ATP5F1D ATP5F1E ATP5IF1 ATP5MC1 ATP5MC2 ATP5ME ATP5MF ATP5MF-PTCD1 ATP5MJ ATP5PD ATP5PF
ATP6AP1 ATP6V0A1 ATP6V0A2 ATP6V0B ATP6V0D1 ATP6V0E1 ATP6V0E2 ATP6V1A ATP6V1B2 ATP6V1D ATP6V1F ATP6V1G1 ATP6V1G2 ATP6V1G2-DDX39B ATP6V1H ATP7A ATP8A1 ATP8B1 ATP9B ATPAF1 ATPAF2 ATRAID ATRIP ATXN10 ATXN1L
ATXN2 ATXN2L ATXN7 AUNIP AUP1 AURKAIP1 AURKB AVL9 AVPI1 AXIN2 AXL AZI2 AZIN1 B2M B3GALNT2 B3GALT4 B3GALT6 B3GAT3 B3GNT4 B4GALT1 B4GALT3 B4GALT4 B4GALT5 B4GAT1 B9D1
B9D2 BAALC BABAM2 BACE1 BACE2 BACH1 BACH2 BAD BAG5 BAG6 BAHCC1 BAHD1 BAIAP2 BAK1 BANF1 BANP BAP1 BAP18 BARD1 BATF2 BATF3 BAX BAZ1A BAZ1B BAZ2A
BAZ2B BBC3 BBIP1 BBLN BBOF1 BBS10 BBS12 BBS7 BBS9 BCAM BCAP29 BCAR1 BCAR3 BCAT1 BCAT2 BCCIP BCDIN3D BCKDHA BCKDK BCL10 BCL2L1 BCL2L11 BCL2L12 BCL2L13 BCL2L14
BCL2L2 BCL3 BCL6 BCL6B BCL7B BCL7C BCL9 BCL9L BCLAF1 BCORL1 BCR BDKRB2 BECN1 BEGAIN BEND3 BEND6 BEST3 BET1L BFAR BFSP1 BHLHE40 BHLHE41 BICD1 BICD2 BICRA
BICRAL BID BIN1 BIN3 BIRC2 BIRC3 BKGD BLCAP BLM BLMH BLOC1S1 BLOC1S2 BLOC1S3 BLOC1S4 BLOC1S5 BLOC1S5-TXNDC5 BLOC1S6 BLTP1 BLTP2 BLZF1 BMAL2 BMF BMI1 BMP1 BMP2
BMP2K BMP4 BMPR2 BNC1 BNC2 BNIP1 BNIP2 BNIP3L BOD1 BOLA1 BOP1 BORA BORCS5 BORCS8 BPHL BPTF BRAF BRAP BRAT1 BRCA1 BRCA2 BRD2 BRD3OS BRI3 BRIX1
BRK1 BRME1 BRMS1 BROX BRPF1 BRPF3 BRSK2 BRWD1 BSCL2 BSDC1 BSG BST2 BTAF1 BTBD19 BTD BTF3 BTF3L4 BTG1 BTG2 BTG3 BTN2A1 BTN2A2 BTRC BUB1 BUB1B
BUD23 BUD31 BYSL BZW1 BZW2 C10orf143 C10orf55 C11orf24 C11orf71 C11orf91 C11orf98 C12orf57 C12orf76 C14orf119 C14orf93 C15orf61 C16orf46 C16orf95 C17orf58 C17orf67 C17orf75 C18orf32 C19orf25 C19orf38 C19orf47
C19orf48P C19orf53 C19orf73 C1D C1orf105 C1orf122 C1orf216 C1orf35 C1orf50 C1orf52 C1orf54 C1orf74 C1QBP C1QTNF5 C1QTNF6 C1S C2 C20orf96 C21orf58 C21orf91 C22orf23 C22orf46P C2CD2 C2CD2L C2CD3
C2CD4B C2CD4D C2CD5 C2orf42 C2orf76 C2orf81 C2orf92 C3orf18 C3orf52 C3orf86P C4orf33 C4orf36 C4orf46 C5orf15 C5orf24 C5orf67 C6orf120 C6orf136 C6orf47 C6orf52 C6orf62 C6orf89 C7orf25 C8G C8orf44
C8orf58 C8orf88 C9orf43 C9orf72 C9orf78 C9orf85 CA11 CA13 CA5B CAAP1 CAB39 CAB39L CABIN1 CABLES1 CABYR CACHD1 CACNB1 CACNB3 CACNG6 CACTIN CACUL1 CACYBP CADPS2 CAGE1 CALCOCO2
CALCRL CALD1 CALM1 CALM2 CALM3 CALR CALU CAMK1D CAMK1G CAMK2B CAMK2D CAMK2G CAMK4 CAMKMT CAMLG CAMSAP1 CAMSAP2 CAMTA1 CAMTA2 CAND1 CANX CAP1 CAPN1 CAPN12 CAPN5
CAPN7 CAPNS1 CAPRIN1 CAPRIN2 CAPS2 CAPZA1 CAPZA2 CARD10 CARD14 CARD19 CARD8 CARF CARHSP1 CARINH CARM1 CARS1 CARS2 CASC3 CASK CASKIN2 CASP10 CASP12 CASP2 CASP3 CASP6
CASP9 CASQ1 CAST CASTOR1 CASTOR3P CAT CATSPER1 CATSPERD CATSPERE CATSPERG CAV1 CAV2 CAVIN2 CAVIN3 CBFA2T2 CBFA2T3 CBFB CBL CBLL1 CBLN3 CBR1 CBR3 CBR4 CBX1 CBX3
CBX5 CBX8 CC2D1A CC2D1B CCAR1 CCAR2 CCDC102B CCDC107 CCDC12 CCDC122 CCDC125 CCDC126 CCDC127 CCDC13 CCDC134 CCDC137 CCDC138 CCDC146 CCDC148 CCDC15 CCDC159 CCDC167 CCDC169 CCDC170 CCDC171
CCDC18 CCDC180 CCDC190 CCDC191 CCDC24 CCDC25 CCDC28A CCDC28A-AS1 CCDC28B CCDC3 CCDC30 CCDC32 CCDC34 CCDC40 CCDC43 CCDC47 CCDC51 CCDC57 CCDC59 CCDC61 CCDC66 CCDC69 CCDC7 CCDC71L CCDC77
CCDC82 CCDC83 CCDC85C CCDC86 CCDC87 CCDC88A CCDC88B CCDC9 CCDC90B CCDC91 CCDC93 CCDC97 CCDC9B CCHCR1 CCL2 CCL20 CCL24 CCL7 CCM2 CCM2L CCN1 CCN2 CCN5 CCNB1 CCND1
CCND3 CCNDBP1 CCNG1 CCNG2 CCNH CCNI CCNK CCNL1 CCNL2 CCNO CCNT1 CCNT2 CCNY CCNYL1 CCP110 CCPG1 CCR10 CCRL2 CCS CCSAP CCSER2 CCT2 CCT3 CCT5 CCT6A
CCT7 CCT8 CCZ1 CCZ1B CD109 CD151 CD164 CD22 CD274 CD276 CD2AP CD2BP2 CD320 CD34 CD37 CD40 CD46 CD47 CD55 CD58 CD59 CD63 CD69 CD70 CD72
CD81 CD82 CD83 CD93 CD99 CDADC1 CDC14A CDC20 CDC20B CDC25A CDC25B CDC25C CDC26 CDC27 CDC37 CDC37L1 CDC40 CDC42 CDC42BPA CDC42BPB CDC42EP1 CDC42EP2 CDC42EP4 CDC42EP5 CDC42SE1
CDC42SE2 CDC45 CDC50A CDC6 CDC7 CDC73 CDCA4 CDCA5 CDCA7L CDH18 CDH5 CDIP1 CDIPT CDK10 CDK11A CDK11B CDK12 CDK13 CDK17 CDK19 CDK2 CDK2AP2 CDK5 CDK5RAP3 CDK6
CDK7 CDK9 CDKAL1 CDKL1 CDKL3 CDKN1A CDKN1B CDKN1C CDKN2B CDKN2C CDKN3 CDNF CDON CDPF1 CDS2 CDT1 CDV3 CEACAM21 CEBPG CEBPZ CELF1 CELF6 CELSR3 CEMIP2 CEMP1
CENPA CENPBD1P CENPK CENPM CENPN CENPO CENPQ CENPS CENPS-CORT CENPT CENPU CENPX CEP112 CEP120 CEP126 CEP128 CEP131 CEP135 CEP162 CEP170 CEP19 CEP192 CEP295 CEP350 CEP41
CEP55 CEP57 CEP57L1 CEP63 CEP68 CEP70 CEP72 CEP76 CEP78 CEP83 CEP95 CEPT1 CERCAM CERS5 CERT1 CES2 CETN3 CFAP161 CFAP20 CFAP210 CFAP298 CFAP298-TCP10L CFAP410 CFAP418 CFAP53
CFAP54 CFAP91 CFAP96 CFAP97 CFAP99 CFB CFDP1 CFL1 CFL2 CFLAR CGAS CGGBP1 CGRRF1 CHAC1 CHAF1A CHAMP1 CHCHD1 CHCHD10 CHCHD2 CHCHD4 CHCHD5 CHCT1 CHD1 CHD2 CHD3
CHD4 CHD7 CHD8 CHD9 CHEK1 CHEK2 CHERP CHFR CHIC2 CHID1 CHKA CHKB CHKB-CPT1B CHLSN CHML CHMP1A CHMP1B CHMP2A CHMP2B CHMP3 CHMP4A CHMP4B CHMP6 CHMP7 CHN1
CHP1 CHRAC1 CHST11 CHST12 CHST15 CHSY1 CHSY3 CHTF8 CHTOP CHURC1 CHURC1-FNTB CIAO1 CIAO2A CIAO2B CIAPIN1 CIB2 CIBAR1 CIC CIDEB CIMAP1B CIMIP4 CIMIP5 CIMIP6 CINP CIP2A
CIPC CIRBP CISD1 CISD2 CISD3 CISH CITED2 CIZ1 CKAP4 CKAP5 CKLF CKLF-CMTM1 CKS1B CKS2 CLASP1 CLASP2 CLASRP CLCF1 CLCN2 CLCN3 CLCN4 CLCN6 CLCN7 CLDN11 CLDN12
CLDN14 CLDN15 CLDN5 CLDN6 CLDND1 CLEC14A CLEC16A CLEC1A CLEC2D CLHC1 CLIC1 CLIC4 CLIP1 CLIP2 CLIP3 CLK1 CLK2 CLK3 CLMB CLMP CLN5 CLN8 CLOCK CLP1 CLPB
CLPP CLPTM1 CLPX CLSPN CLSTN3 CLTA CLTB CLTC CLU CLUH CLYBL CMC1 CMC2 CMIP CMPK1 CMSS1 CMTM6 CMTM7 CMTR1 CNBD2 CNBP CNDP2 CNEP1R1 CNGA4 CNIH1
CNIH3 CNIH4 CNKSR3 CNN2 CNN3 CNNM2 CNNM3 CNOT1 CNOT10 CNOT11 CNOT12 CNOT2 CNOT3 CNOT4 CNOT6 CNOT7 CNOT8 CNOT9 CNP CNPPD1 CNPY2 CNPY4 CNRIP1 CNST CNTD1
CNTLN CNTNAP1 CNTRL CNTROB COA1 COA3 COA4 COA6 COA7 COA8 COASY COBLL1 COG2 COG3 COG5 COG6 COG8 COL12A1 COL16A1 COL18A1 COL19A1 COL25A1 COL4A1 COL4A2 COL5A1
COL8A1 COL8A2 COL9A2 COL9A3 COLGALT1 COMMD2 COMMD3 COMMD4 COMMD5 COMMD6 COP1 COPA COPB2 COPE COPG1 COPG2 COPS3 COPS4 COPS5 COPS6 COPS7A COPS7B COPS8 COQ10A COQ10B
COQ2 COQ4 COQ5 COQ6 COQ7 COQ8A COQ8B COQ9 CORO1B CORO1C CORO7 CORO7-PAM16 COTL1 COX14 COX15 COX17 COX18 COX19 COX20 COX4I1 COX5A COX5B COX6B1 COX6C COX7A1
COX7A2L COX8A COXFA4 CP CPAMD8 CPD CPEB3 CPEB4 CPED1 CPLANE1 CPLANE2 CPNE1 CPNE5 CPNE7 CPNE8 CPOX CPPED1 CPSF2 CPSF3 CPSF4 CPSF6 CPSF7 CPT1C CRACR2B CRADD
CREB1 CREB3 CREB3L2 CREB3L4 CREB5 CREBL2 CREBRF CREBZF CRELD2 CREM CRIM1 CRIP2 CRIPAK CRIPT CRISPLD2 CRK CRKL CRLF3 CRTAP CRTC1 CRTC2 CRY1 CRY2 CRYBG1 CRYZ
CRYZL1 CS CSAD CSDE1 CSE1L CSF1 CSF2RB CSF3 CSK CSKMT CSNK1A1 CSNK1D CSNK1E CSNK1G1 CSNK1G2 CSNK2A1 CSNK2B CSPP1 CSRNP1 CSRNP2 CSRP1 CSRP2 CST3 CSTF3 CT62
CTBP1 CTBP2 CTBS CTC1 CTCF CTDNEP1 CTDP1 CTDSP1 CTDSP2 CTDSPL2 CTHRC1 CTNNA1 CTNNB1 CTNNBIP1 CTNND1 CTPS1 CTR9 CTSA CTSB CTSC CTSE CTSH CTSK CTSS CTSV
CTTN CTTNBP2NL CTU2 CUEDC1 CUEDC2 CUL1 CUL2 CUL3 CUL4A CUL4B CUL5 CUL7 CUL9 CUTA CUTC CX3CL1 CXCL1 CXCL10 CXCL11 CXCL2 CXCL3 CXCL5 CXCL6 CXCL8 CXCR6
CXorf38 CXXC1 CXXC5 CYB561 CYB561A3 CYB561D1 CYB5A CYB5B CYB5D1 CYB5D2 CYB5R2 CYB5R3 CYB5R4 CYB5R5 CYBA CYBC1 CYC1 CYCS CYFIP1 CYLD CYP20A1 CYP27A1 CYP2R1 CYP46A1 CYREN
CYRIA CYRIB CYSTM1 CYTH1 CYTH2 CYTL1 CZIB D2HGDH DAAM1 DAB1 DACT3 DAD1 DAG1 DAGLB DALRD3 DAND5 DAP3 DAPK2 DAPK3 DARS1 DAW1 DAXX DAZAP1 DAZAP2 DBF4
DBI DBNL DBP DBT DCAF11 DCAF12 DCAF13 DCAF16 DCAF17 DCAF5 DCAF6 DCAF8 DCAKD DCBLD2 DCHS1 DCLK1 DCLRE1A DCP1A DCPH1 DCTD DCTN1 DCTN2 DCTN5 DCTPP1 DCUN1D1
DCUN1D3 DCUN1D5 DCXR DDA1 DDAH2 DDB1 DDB2 DDHD1 DDI2 DDIAS DDIT3 DDIT4 DDOST DDR1 DDX19A DDX19B DDX21 DDX23 DDX24 DDX27 DDX31 DDX39A DDX39B DDX3X DDX41
DDX42 DDX46 DDX47 DDX49 DDX5 DDX50 DDX51 DDX52 DDX55 DDX56 DDX59 DDX6 DEAF1 DECR2 DEDD DEDD2 DEF8 DEGS1 DELE1 DEMA1 DENND2B DENND2C DENND2D DENND3 DENND4A
DENND4B DENND4C DENND5A DENND6A DENND6B DENR DEPDC4 DEPDC5 DEPP1 DERA DERL2 DERPC DESI1 DESI2 DET1 DEXI DGAT2 DGCR6L DGCR8 DGKA DGKD DGKE DGKZ DGLUCY DGUOK
DHCR7 DHDDS DHODH DHPS DHRS11 DHRS3 DHRS7B DHTKD1 DHX15 DHX16 DHX29 DHX30 DHX34 DHX35 DHX36 DHX37 DHX38 DHX40 DHX57 DHX8 DHX9 DIABLO DIAPH1 DIDO1 DIMT1
DIPK2A DIS3 DIS3L2 DISC1 DIXDC1 DKC1 DKK1 DKK3 DKKL1 DLAT DLC1 DLD DLEU1 DLG1 DLG4 DLGAP4 DLL1 DLL3 DLL4 DLST DMAC2 DMAC2L DMKN DMTF1 DMTN
DMWD DMXL1 DNAAF1 DNAAF10 DNAAF19 DNAAF8 DNAH14 DNAH2 DNAI1 DNAI4 DNAJA1 DNAJA2 DNAJA3 DNAJB1 DNAJB11 DNAJB12 DNAJB2 DNAJB4 DNAJB5 DNAJB6 DNAJB9 DNAJC10 DNAJC14 DNAJC16 DNAJC17
DNAJC21 DNAJC25 DNAJC25-GNG10 DNAJC27 DNAJC28 DNAJC3 DNAJC30 DNAJC4 DNAL1 DNASE1L1 DNASE2 DNM1 DNM1L DNM2 DNMBP DNMT1 DNMT3A DNPH1 DNTTIP1 DNTTIP2 DOC2A DOCK10 DOCK9 DOHH DONSON
DOT1L DPAGT1 DPEP2 DPF2 DPF3 DPH1 DPH5 DPH6 DPH7 DPM2 DPP3 DPP9 DPY19L2 DPY19L3 DPY19L4 DPY30 DPYSL2 DR1 DRAM1 DRAM2 DRC10 DRC3 DRC4 DRC8 DRC9
DRD4 DRG1 DRG2 DSCAML1 DSE DSN1 DST DSTN DSTYK DTD1 DTD2 DTL DTWD1 DTX3L DTYMK DUS2 DUS3L DUS4L DUSP1 DUSP10 DUSP11 DUSP12 DUSP14 DUSP16 DUSP18
DUSP23 DUSP28 DUSP3 DUSP4 DUSP5 DUSP6 DUSP8 DUT DVL2 DXO DYNC1H1 DYNC1I2 DYNC1LI1 DYNC1LI2 DYNC2I1 DYNC2I2 DYNLL1 DYNLRB1 DYNLT1 DYNLT2 DYNLT2B DYNLT3 DYNLT4 DYNLT5 DYRK1A
DYRK3 DYSF DZANK1 DZIP3 E2F1 E2F2 E2F4 E2F6 E2F7 E2F8 E4F1 EAF2 EAPP EARS2 EBAG9 EBF4 EBI3 EBPL ECD ECE1 ECH1 ECI1 ECI2 ECM1 ECPAS
ECSCR ECSIT ECT2 EDC3 EDC4 EDEM1 EDEM2 EDEM3 EDF1 EDN1 EEA1 EED EEF1A1 EEF1AKMT1 EEF1AKMT2 EEF1AKMT3 EEF1B2 EEF1D EEF1G EEF2 EEF2K EEF2KMT EEIG1 EFCAB11 EFCAB13
EFCAB14 EFCAB7 EFCC1 EFEMP1 EFEMP2 EFHB EFHC1 EFHD2 EFL1 EFNA1 EFNA3 EFNA4 EFNA5 EFNB1 EFR3A EFTUD2 EGFL7 EGFLAM EGLN2 EGR3 EHBP1 EHBP1L1 EHD1 EHD2 EHHADH
EHMT2 EI24 EID2 EID2B EIF1 EIF1AD EIF1AX EIF2A EIF2AK3 EIF2AK4 EIF2B1 EIF2B2 EIF2B3 EIF2B4 EIF2D EIF2S1 EIF2S3 EIF3B EIF3G EIF3H EIF3I EIF3J EIF3K EIF3L EIF3M
EIF4A2 EIF4A3 EIF4B EIF4E EIF4EBP2 EIF4EBP3 EIF4ENIF1 EIF4G1 EIF4G2 EIF4G3 EIF4H EIF5 EIF5A EIF5B EIPR1 ELAC1 ELAVL1 ELF1 ELF2 ELK1 ELK3 ELK4 ELL2 ELL3 ELMO1
ELMOD2 ELMOD3 ELOA ELOC ELOF1 ELOVL1 ELOVL3 ELOVL5 ELP1 ELP2 ELP3 ELP5 ELP6 EMC1 EMC10 EMC2 EMC3 EMC4 EMC6 EMC7 EMC8 EMC9 EMD EME1 EMG1
EML1 EML2 EML6 EMP1 EMP2 EMP3 EMSY ENAH ENC1 ENDOD1 ENDOV ENG ENGASE ENKD1 ENKUR ENO3 ENOX2 ENSA ENTPD4 ENTPD6 ENTPD7 ENTR1 ENTREP1 ENTREP3 ENY2
EOGT EOLA1 EP300 EP400 EP400P1 EPAS1 EPB41 EPB41L2 EPB41L3 EPC1 EPC2 EPCAM EPHA1 EPHA2 EPHA4 EPHB2 EPHB4 EPHX1 EPM2AIP1 EPN1 EPOR EPRS1 EPS15L1 EPS8 EPS8L1
EPS8L2 ERAP1 ERBB3 ERBIN ERC1 ERC2 ERCC1 ERCC2 ERCC5 ERCC6 ERCC6L2 ERF ERG ERGIC1 ERH ERI1 ERI2 ERICH1 ERLIN1 ERLIN2 ERLN ERMAP ERMARD ERN1 ERO1A
ERP29 ERP44 ERRFI1 ERVFRD-1 ERVK3-1 ESAM ESCO1 ESCO2 ESD ESM1 ESPL1 ESR2 ESRRA ESYT1 ESYT2 ESYT3 ETF1 ETFA ETFB ETFBKMT ETFDH ETNK1 ETS1 ETS2 ETV2
ETV3 ETV4 ETV5 ETV6 EVA1B EVA1C EVC EVI5 EWSR1 EXD1 EXD3 EXO5 EXOC3L1 EXOC3L2 EXOC5 EXOC6 EXOC6B EXOC7 EXOC8 EXOG EXOSC1 EXOSC3 EXOSC4 EXOSC5 EXOSC6
EXOSC7 EXOSC9 EXT1 EXTL2 EYA3 EZH1 EZR F11R F2R F2RL1 F2RL3 F3 F8 FAAP100 FAAP20 FABP3 FADS1 FADS2 FAF1 FAF2 FAHD2A FAM107A FAM107B FAM110A FAM111A
FAM114A1 FAM114A2 FAM117A FAM120AOS FAM120B FAM124B FAM131A FAM133B FAM13A FAM13B FAM149B1 FAM151B FAM161A FAM161B FAM162A FAM167A FAM167B FAM168A FAM174A FAM174C FAM177A1 FAM185A FAM187A FAM193A FAM193B
FAM199X FAM216A FAM217B FAM219A FAM219B FAM220A FAM221A FAM222B FAM227B FAM228B FAM229B FAM241A FAM3C FAM43A FAM50B FAM53C FAM76A FAM76B FAM78A FAM81A FAM89A FAN1 FANCA FANCC FANCD2
FANCE FANCG FANCI FAR2 FARS2 FARSA FASN FASTKD4 FASTKD5 FAU FBF1 FBH1 FBL FBLIM1 FBN1 FBN2 FBRS FBRSL1 FBXL12 FBXL13 FBXL17 FBXL18 FBXL19 FBXL2 FBXL20
FBXL3 FBXL5 FBXL6 FBXL7 FBXL9P FBXO10 FBXO11 FBXO15 FBXO21 FBXO22 FBXO24 FBXO28 FBXO3 FBXO30 FBXO31 FBXO36 FBXO38 FBXO39 FBXO42 FBXO46 FBXO48 FBXO5 FBXO6 FBXW11 FBXW2
FBXW5 FBXW9 FCF1 FCGRT FCHO1 FCHO2 FCHSD2 FCSK FDFT1 FDPS FDX1 FDX2 FDXR FEM1B FEN1 FER FERMT2 FERMT3 FEZ1 FEZ2 FGD4 FGD6 FGF1 FGF12 FGF16
FGF18 FGF5 FGFR1 FGFR1OP2 FGFRL1 FGGY FHAD1 FHIP1B FHL3 FHOD1 FIBP FICD FIG4 FIGNL1 FIRRM FIS1 FIZ1 FKBP10 FKBP11 FKBP15 FKBP1A FKBP2 FKBP3 FKBP5 FKBP8
FKBP9 FKBPL FKTN FLCN FLI1 FLII FLNA FLNB FLOT1 FLRT2 FLT3LG FLVCR1 FLVCR2 FLYWCH1 FLYWCH2 FMC1 FMN1 FMNL3 FN1 FNBP1 FNBP4 FNDC11 FNDC3B FNIP1 FNTA
FNTB FOS FOSB FOSL1 FOSL2 FOXA3 FOXC1 FOXC2 FOXJ3 FOXL1 FOXN2 FOXO3 FOXO6 FOXP1 FOXP4 FOXRED1 FOXRED2 FOXS1 FPGS FPGT FRA10AC1 FRG1 FRMD4A FRMD4B FRMD6
FRMD8 FRS2 FRS3 FRY FSAF1 FSCN1 FSIP1 FST FSTL1 FSTL3 FTH1 FTL FTO FTSJ1 FTSJ3 FUBP1 FUBP3 FUNDC2 FURIN FUS FUT8 FUZ FXN FXR1 FXR2
FXYD2 FYCO1 FYN FYRD1 FYTTD1 FZD1 FZD4 FZD6 FZD9 FZR1 G3BP1 G3BP2 G6PC3 G6PD GAA GAB1 GABARAP GABARAPL1 GABARAPL2 GABBR1 GABPA GABPB1 GABPB2 GADD45A GADD45B
GADD45GIP1 GALE GALK1 GALNS GALNT10 GALNT18 GALNT7 GALT GAN GANAB GAPDH GAR1 GARIN1B GARIN5A GARNL3 GARS1 GART GAS2L1 GAS2L3 GATA2 GATAD2A GATAD2B GATC GATD1 GATM
GBA1 GBA2 GBE1 GBF1 GBX2 GCA GCAT GCC1 GCC2 GCFC2 GCH1 GCHFR GCKR GCLC GCLM GCN1 GCNT1 GCNT2 GCSH GDAP2 GDE1 GDF15 GDF9 GDI2 GDPD1
GDPD5 GEM GEMIN4 GEMIN5 GEMIN6 GEMIN7 GEMIN8 GEN1 GET1 GET3 GET4 GFER GFM1 GFOD2 GFPT1 GFPT2 GFUS GGA1 GGA2 GGA3 GGCT GGCX GGH GGN GGPS1
GGT7 GHDC GHITM GHRL GID4 GID8 GIGYF2 GIMAP1 GIMAP1-GIMAP5 GIMAP8 GIN1 GINM1 GINS3 GINS4 GIPC2 GIT1 GIT2 GLA GLB1 GLB1L GLCE GLE1 GLG1 GLI1 GLI3
GLIPR1L2 GLIPR2 GLO1 GLOD4 GLRX2 GLRX3 GLRX5 GLS GLS2 GLT8D1 GLT8D2 GLUD1 GLUL GLYCTK GM2A GMCL1 GMEB2 GMFB GMPPA GMPPB GMPR2 GNA11 GNA12 GNA13 GNAI2
GNAI3 GNAT2 GNB1 GNB2 GNB5 GNE GNGT2 GNL1 GNL2 GNL3 GNPAT GNPDA1 GNPNAT1 GNPTAB GNPTG GNS GOLGA1 GOLGA2 GOLGA3 GOLGA4 GOLGA5 GOLGA7 GOLGB1 GOLIM4 GOLM2
GOLPH3 GOLPH3L GON4L GON7 GOPC GORAB GORASP2 GOSR1 GOSR2 GOT2 GP1BA GPAA1 GPAM GPAT4 GPATCH11 GPATCH2L GPATCH4 GPATCH8 GPBP1 GPBP1L1 GPC1 GPCPD1 GPD1L GPER1 GPHN
GPHRA GPI GPIHBP1 GPN3 GPR107 GPR108 GPR137 GPR146 GPR155 GPR161 GPR162 GPR21 GPR3 GPR4 GPRC5A GPRIN1 GPS2 GPSM3 GPT2 GPX3 GPX4 GRAMD1A GRAMD1C GRAMD2B GRB10
GRB2 GREM1 GRHL1 GRIPAP1 GRK4 GRK5 GRN GRPEL1 GRPEL2 GRSF1 GRWD1 GSAP GSDMA GSDMD GSDME GSE1 GSG1L GSK3A GSK3B GSKIP GSN GSPT1 GSR GSS GSTM3
GSTM4 GSTO1 GSTO2 GSTP1 GTF2B GTF2E1 GTF2E2 GTF2F1 GTF2F2 GTF2H1 GTF2H3 GTF2H4 GTF2H5 GTF2I GTF3A GTF3C1 GTF3C2 GTPBP1 GTPBP10 GTPBP2 GTPBP3 GTPBP4 GTPBP6 GTPBP8 GUCD1
GUK1 GULP1 GVQW3 GXYLT1 GYPC GYS1 GZF1 H1-0 H1-10 H1-4 H2AC11 H2AC20 H2AC21 H2AC4 H2AJ H2AX H2AZ1 H2AZ2 H2BC15 H2BC21 H2BC4 H2BC5 H2BC9 H3-3A H3C1
H4C1 H6PD HACD2 HACE1 HACL1 HACL2 HADH HADHA HADHB HAPLN3 HAPSTR1 HARBI1 HARS1 HARS2 HAUS2 HAUS3 HAUS4 HAUS6 HAUS7 HAUS8 HBEGF HBP1 HBS1L HCFC1 HCFC2
HDAC10 HDAC5 HDAC6 HDAC7 HDAC9 HDGF HDGFL2 HDHD2 HDHD3 HDHD5 HDIP1 HDLBP HEATR1 HEATR4 HEATR5A HEATR5B HEBP1 HEBP2 HECA HECTD1 HECTD4 HECW2 HEG1 HELB HELLS
HELQ HEMK1 HERC1 HERC3 HERC4 HERC5 HERPUD2 HES1 HES4 HES6 HEXB HEXD HEXIM1 HEXIM2 HEY1 HGH1 HGS HHAT HHEX HHIP HIBADH HIBCH HIC1 HIF1A HIF1AN
HIF3A HIGD1A HIKESHI HILPDA HINFP HINT3 HIP1 HIRA HIRIP3 HIVEP1 HIVEP2 HIVEP3 HK1 HLA-A HLA-C HLA-DMA HLA-DMB HLA-DPA1 HLA-DPB1 HLX HM13 HMBOX1 HMBS HMCES HMG20A
HMG20B HMGA1 HMGB1 HMGCL HMGCR HMGCS1 HMGN1 HMGN2 HMGN4 HMGXB3 HMGXB4 HMMR HMOX1 HMOX2 HNRNPA1 HNRNPA2B1 HNRNPA3 HNRNPAB HNRNPC HNRNPD HNRNPF HNRNPH1 HNRNPH2 HNRNPH3 HNRNPL
HNRNPLL HNRNPM HNRNPR HNRNPU HNRNPUL1 HNRNPUL2 HNRNPUL2-BSCL2 HOMER3 HOMEZ HOOK2 HOOK3 HOXA1 HOXA2 HOXA4 HOXA6 HOXA9 HOXB3 HOXB5 HOXD1 HOXD8 HP1BP3 HPCAL1 HPF1 HPN HPS3
HPS4 HPS5 HPS6 HRAS HRCT1 HRH1 HS1BP3 HS6ST3 HSCB HSD11B1L HSD17B12 HSD17B14 HSD3B7 HSDL2 HSF1 HSF2BP HSP90AA1 HSP90AB1 HSP90B1 HSPA13 HSPA14 HSPA1A HSPA1B HSPA1L HSPA2
HSPA4 HSPA4L HSPA5 HSPA8 HSPA9 HSPB1 HSPB6 HSPB9 HSPD1 HSPE1 HSPE1-MOB4 HSPG2 HSPH1 HTD2 HTR1B HTR2B HTRA2 HTT HUWE1 HYAL2 HYAL3 HYCC1 HYCC2 HYI HYLS1
HYPK IAH1 IBA57 ICAM1 ICAM2 ICAM3 ICE2 ID1 ID3 IDE IDH1 IDH3A IDI1 IER2 IER3 IER5 IER5L IFFO1 IFFO2 IFI16 IFI27L1 IFI35 IFI6 IFIH1 IFIT1
IFITM3 IFNAR1 IFNGR1 IFNGR2 IFRD1 IFRD2 IFT122 IFT140 IFT172 IFT20 IFT22 IFT25 IFT38 IFT43 IFT54 IFT57 IFT70B IFT74 IFT80 IFT88 IGDCC3 IGF1R IGF2BP1 IGF2BP2 IGF2BP3
IGFBP7 IGFLR1 IGHMBP2 IGKC IGSF9 IK IKBIP IKBKB IKBKE IKZF3 IKZF5 IL10RB IL11RA IL17RC IL17RE IL18R1 IL1A IL1R1 IL23A IL32 IL4I1 IL4R IL5 IL6 IL6ST
IL7R ILK ILKAP ILRUN IMMP2L IMMT IMP4 IMPA2 IMPDH1 IMPDH2 INAFM1 INAFM2 INCA1 INF2 ING1 ING2 ING3 ING4 ING5 INIP INKA1 INKA2 INO80B INO80B-WBP1 INO80C
INO80D INO80E INPP1 INPP4A INPP5B INPP5F INPP5K INSIG1 INSIG2 INSR INTS13 INTS14 INTS3 INTS4 INTS5 INTS6 INTS6L INTS7 INTS9 INVS IP6K1 IP6K2 IPO11 IPO13 IPO4
IPO5 IPO7 IQCB1 IQCC IQCE IQCH IQCK IQCN IQGAP1 IQSEC1 IQUB IRAK2 IRAK3 IREB2 IRF1 IRF2 IRF2BP1 IRF2BP2 IRF2BPL IRF3 IRF9 IRGQ ISCA2 ISG15 ISG20
ISG20L2 IST1 ISY1 ISYNA1 ITFG2 ITGA10 ITGA11 ITGA2 ITGA3 ITGA5 ITGA6 ITGA7 ITGAV ITGB1 ITGB1BP1 ITGB1BP2 ITGB3BP ITGB4 ITGB5 ITGB8 ITPKA ITPKC ITPR1 ITPR2 ITPRIP
ITSN1 ITSN2 IVNS1ABP IZUMO1 IZUMO4 JAG1 JAG2 JAGN1 JAK1 JAK2 JAK3 JAM3 JARID2 JMJD1C JMJD4 JMJD6 JMJD7 JMJD8 JOSD1 JOSD2 JPT1 JRKL JSRP1 JTB JUN
JUNB JUND JUP KANK1 KANK2 KANK3 KANSL1 KANSL1L KANSL3 KARS1 KAT2A KAT5 KAT6A KAT7 KAT8 KATNBL1 KATNIP KAZALD1 KBTBD2 KBTBD3 KBTBD4 KBTBD6 KBTBD7 KCNAB1 KCNAB3
KCNB2 KCND1 KCNH4 KCNJ15 KCNJ2 KCNMB3 KCNN3 KCNQ1 KCNQ4 KCNT2 KCP KCTD10 KCTD11 KCTD13 KCTD14 KCTD16 KCTD17 KCTD2 KCTD21 KCTD5 KCTD7 KDELR1 KDELR2 KDM1A KDM1B
KDM2A KDM3A KDM4A KDM4B KDM4C KDM5A KDM6B KDM8 KDR KDSR KEAP1 KHDC4 KHDRBS1 KHK KHNYN KHSRP KIAA0232 KIAA0513 KIAA0753 KIAA0825 KIAA0930 KIAA1549 KIAA1671 KIAA2013 KICS2
KIF11 KIF13A KIF14 KIF16B KIF17 KIF18A KIF18B KIF1B KIF1C KIF20B KIF22 KIF23 KIF2C KIF9 KIFAP3 KIFBP KIFC1 KIFC2 KITLG KLC1 KLC2 KLF10 KLF11 KLF13 KLF16
KLF6 KLF7 KLHDC1 KLHDC10 KLHDC2 KLHDC3 KLHDC8B KLHDC9 KLHL11 KLHL12 KLHL18 KLHL21 KLHL22 KLHL23 KLHL27 KLHL28 KLHL5 KLHL6 KLHL8 KLLN KLRG1 KMT2A KMT2E KMT5A KMT5B
KMT5C KNOP1 KNTC1 KPNA1 KPNA2 KPNA3 KPNA4 KPNA5 KPNA6 KRABD2 KRAS KRCC1 KREMEN2 KRI1 KRIT1 KRR1 KRT10 KRT10-AS1 KRT15 KRT18 KRT36 KRT7 KRT8 KRT80 KRTCAP2
KSR1 KTN1 KXD1 KYAT1 KYAT3 L2HGDH L3MBTL2 L3MBTL4 LACC1 LACTB LAMA2 LAMA4 LAMB2 LAMB3 LAMC1 LAMTOR1 LAMTOR2 LAMTOR3 LAMTOR4 LAP3 LAPTM4A LARP1 LARP1B LARP4 LARP4B
LARP6 LARP7 LARS1 LASP1 LATS1 LATS2 LAX1 LBHD1 LBX2 LCA5L LCK LCLAT1 LCMT2 LDB1 LDHA LDLR LDLRAD4 LDLRAP1 LEKR1 LEMD2 LEMD3 LENG8 LEPR LEPROT LETM1
LETM2 LFNG LGALS1 LGALS8 LHFPL2 LHFPL6 LIAS LIAT1 LIG1 LIG3 LIG4 LIMA1 LIMCH1 LIMD1 LIMD2 LIMK1 LIMK2 LIMS1 LIMS2 LIN37 LIN52 LIN54 LIN7C LINS1 LIPG
LIPT1 LIPT2 LLGL1 LMAN1 LMAN2 LMBR1 LMBR1L LMBRD2 LMCD1 LMF1 LMF2 LMLN LMNA LMNB1 LMNB2 LMOD1 LMTK2 LOC441493 LONP1 LONP2 LONRF1 LOXL2 LOXL4 LPCAT1 LPCAT3
LRBA LRCH1 LRCH3 LRCH4 LRG1 LRIG2 LRIG3 LRP1 LRP10 LRP12 LRP2BP LRP3 LRP5L LRP6 LRR1 LRRC1 LRRC14 LRRC23 LRRC27 LRRC28 LRRC32 LRRC37A3 LRRC40 LRRC42 LRRC45
LRRC46 LRRC49 LRRC59 LRRC71 LRRC74B LRRC75B LRRC8A LRRC8B LRRC8C LRRFIP1 LRRFIP2 LRRIQ3 LRSAM1 LRTOMT LRWD1 LSG1 LSM10 LSM12 LSM14B LSM2 LSM4 LSM5 LSM6 LSM7 LSP1
LSS LTA4H LTAP1 LTB4R LTBP1 LTBP2 LTBP3 LTBP4 LTBR LTK LTN1 LTO1 LTV1 LUC7L LUC7L2 LUC7L3 LUZP1 LXN LY6K LYAR LYL1 LYPD6 LYPLA2 LYPLAL1 LYRM1
LYRM2 LYRM4 LYRM7 LYRM9 LYSET LYSMD1 LYSMD3 LYST LYVE1 LZIC LZTR1 LZTS3 M6PR MACF1 MACIR MACO1 MACROD1 MAD1L1 MAD2L1 MAD2L1BP MADCAM1 MAEA MAF1 MAFA MAFF
MAFG MAFK MAGED2 MAGI1 MAGI2 MAGOHB MAGT1 MAIP1 MAK MAK16 MALL MALSU1 MALT1 MAML1 MAML2 MAML3 MAN1B1 MAN1C1 MAN2B1 MAN2C1 MANBAL MANF MAP1LC3B MAP1S MAP2K1
MAP2K2 MAP2K3 MAP2K7 MAP3K11 MAP3K12 MAP3K13 MAP3K14 MAP3K2 MAP3K3 MAP3K7 MAP3K8 MAP4 MAP4K1 MAP4K2 MAP4K3 MAP4K4 MAP4K5 MAP7D1 MAPDA MAPK1 MAPK10 MAPK11 MAPK13 MAPK14 MAPK1IP1L
MAPK6 MAPK7 MAPK8 MAPK8IP3 MAPKAP1 MAPKAPK3 MAPKAPK5 MAPKBP1 MAPRE1 MAPRE2 MAPRE3 MAPT MARCHF10 MARCHF2 MARCHF3 MARCHF5 MARCHF6 MARCHF7 MARCKS MARF1 MARK2 MARK3 MARK4 MARS1 MARS2
MARVELD1 MAST2 MAST4 MASTL MAT2A MAT2B MATCAP1 MATCAP2 MATR3 MAU2 MAX MAZ MB21D2 MBD1 MBD3 MBD4 MBD5 MBD6 MBLAC2 MBNL1 MBNL2 MBOAT1 MBOAT2 MBOAT7 MBTD1
MBTPS1 MCAM MCAT MCCC1 MCCC2 MCEE MCF2L2 MCFD2 MCL1 MCM10 MCM3 MCM3AP MCM4 MCM7 MCM8 MCM9 MCMBP MCOLN1 MCRIP1 MCRIP2 MCTP1 MCU MDC1 MDH1 MDH2
MDK MDM2 MDM4 MDN1 MDP1 MDS2 ME1 MEA1 MEAF6 MEAK7 MECR MED10 MED11 MED13 MED14 MED15 MED16 MED17 MED18 MED20 MED21 MED24 MED25 MED26 MED29
MED4 MED8 MED9 MEDAG MEF2A MEF2B MEF2C MEF2D MEGF6 MEGF8 MEI1 MEIS1 MEIS2 MELK MEMO1 MEN1 MERTK MESD MET METAP1 METAP1D METAP2 METRN METTL1 METTL13
METTL15 METTL16 METTL17 METTL18 METTL21A METTL23 METTL25 METTL25B METTL26 METTL2A METTL2B METTL4 METTL8 METTL9 MEX3B MEX3C MFAP3 MFN1 MFN2 MFNG MFRP MFSD11 MFSD12 MFSD6 MFSD8
MGA MGAT1 MGAT2 MGAT3 MGAT4A MGAT4B MGAT5 MGLL MGME1 MGP MGRN1 MGST2 MIA3 MIB1 MIB2 MICAL2 MICAL3 MICALL1 MICALL2 MICB MICOS10 MICOS10-NBL1 MICOS13 MICU1 MICU2
MID1IP1 MIDEAS MIDN MIEF1 MIER1 MIF MIGA2 MIIP MILR1 MIMS1 MINDY1 MINDY2 MINPP1 MIOS MIR1915HG MIS12 MIS18A MISFA MITD1 MIX23 MKI67 MKKS MKLN1 MKNK1 MKNK2
MKRN2 MLEC MLF1 MLF2 MLH1 MLKL MLLT1 MLLT10 MLLT6 MLST8 MLX MLXIP MMAB MMADHC MMGT1 MMP11 MMP14 MMP16 MMP2 MMP24 MMP24OS MMP28 MMP7 MMP9 MMRN1
MMRN2 MMS19 MMUT MNMIP1 MNT MOB1A MOB3A MOB3C MOB4 MOCS1 MOCS2 MOGS MOK MON1B MORC2 MORC3 MORF4L1 MORN1 MORN2 MORN3 MORN5 MOSPD3 MPC1 MPC2 MPDZ
MPHOSPH10 MPI MPLKIP MPND MPP1 MPP3 MPPE1 MPRIP MPV17 MRC2 MRI1 MRM2 MRM3 MRNIP MROH8 MRPL1 MRPL10 MRPL11 MRPL12 MRPL14 MRPL15 MRPL17 MRPL18 MRPL19 MRPL20
MRPL21 MRPL22 MRPL24 MRPL27 MRPL30 MRPL32 MRPL33 MRPL34 MRPL35 MRPL37 MRPL38 MRPL4 MRPL40 MRPL44 MRPL45 MRPL46 MRPL48 MRPL49 MRPL50 MRPL51 MRPL52 MRPL53 MRPL54 MRPL55 MRPL57
MRPL58 MRPS11 MRPS12 MRPS14 MRPS16 MRPS18A MRPS18B MRPS18C MRPS2 MRPS21 MRPS23 MRPS24 MRPS25 MRPS27 MRPS28 MRPS30 MRPS31 MRPS33 MRPS35 MRPS5 MRPS6 MRPS7 MRPS9 MRRF MRTO4
MSANTD3 MSH5 MSH6 MSI2 MSL1 MSL2 MSL3 MSMO1 MSMP MSN MSR1 MSRB1 MSRB2 MSRB3 MST1 MSTO1 MSX1 MT-ND4 MT1E MT1X MT2A MTA2 MTCH1 MTCH2 MTCL1
MTERF3 MTF1 MTF2 MTFP1 MTFR1L MTG2 MTHFD1 MTHFD1L MTHFD2 MTHFD2L MTHFR MTHFS MTIF2 MTIF3 MTMR10 MTMR12 MTMR14 MTMR2 MTMR3 MTMR4 MTMR7 MTMR9 MTNAP1 MTPAP MTREX
